NFIX (nuclear factor I X)
Homo sapiens, ChEA3 tissue library, retina

Content: genes co-expressed with the factor in samples of this tissue

Co-expressed genes (300):
FGFRL1 TMEM184B VASN PLXNB3 PRDM16 CIC CTSD ZBTB47 BMF ABCA2 ZDHHC1 PIK3R2 ABHD4 SLC4A2 FAM234A ABR PSKH1 NHERF1 ABCD1 NCOR2 WBP1L PI4K2A TMEM214 TMEM109 CLPTM1
STIM1 SLC35E4 SCAMP2 PIP5K1C ERF CD276 BET1L SMPD1 PAK4 TSC22D4 DAAM2 MAN2A1 ATP13A1 GPAA1 ALG12 EPHX1 SCAMP4 ARHGAP1 NUCB1 RFTN1 KLHL21 TFEB VGLL4 EEIG1 NAGLU
MYRF LRFN3 ARAF GSX2 ISOC2 NPC2 VPS18 TMEM179B LMF1 TPRN SCARB1 MITF TOM1 PGAP6 SHISA5 MUL1 PTK2B RFX1 TBC1D10B CRB3 TGFB1 TMEM115 BAIAP2 ST3GAL4 MFRP
RTKN TCTN3 TNFRSF14 SPATA20 CSTB TM9SF1 EHD3 SPNS1 DIPK1A KCNQ4 LHFPL6 SOX10 AKT2 DHRSX MAN2B1 SSNA1 TBC1D2B SLC9A8 SERF2 CPZ CYB5R3 SLC35A4 CLIC3 HAND2 HIBADH
RGS14 DUSP4 DVL3 PLPPR2 TBC1D13 WFS1 H6PD NLRX1 CLDN19 PTPN23 TMEM51 HACL2 SPNS2 TMEM151A ZMYND15 ACOX2 PLTP LIPE SUFU CTDSP1 TXNDC11 PLCD1 GSTP1 GDF1 CYP27A1
AP2M1 TMEM255A PDK2 UNC13D SERPINF2 TMEM205 CDHR5 SLC45A2 NECTIN2 SDC2 C8orf88 SLC12A4 GPR78 FCGRT PLXNB2 SHISA4 SNX17 ITPKB DHCR7 PRKCSH TEX2 TYR ACY1 SLC19A1 GLMP
DHRS3 DOLK SLC20A2 GPR143 DNAJC4 SOSTDC1 COPE NPAS1 IGFALS GULP1 WDR81 SLC4A4 TMEM191A COL8A2 SLC61A1 XKR8 TREX1 WDR24 TSPAN10 HSD17B14 CD81 PDGFRB RTP4 CSF1R GBA1
G6PC3 ATP5PBP5 LAMP2 PRSS33 DSC1 ITGB4 CERS2 MED16 SNTA1 PTGDS CTF1 TM2D2 YIPF2 SLC7A5 DGCR2 ATP6V0E1 ALDH4A1 SMIM1 LRRN2 PLD5 SLC38A12 EXTL3 BMP7 ENTPD8 ABCB9
CHID1 DEXI SLC2A12 DENND1C SCARF2 PDPN BACE2 SPNS3 CD63 ALG3 GPR137 PCDHGB7 PRMT6 SHB PODNL1 ANAPC2 PMEL NCKAP5L RAB5C LGALS3BP TMEM98 SLC2A1 CDH3 EPB41L4B SLC13A3
RXRA ALDH9A1 INF2 SLC29A4 AKT1S1 NINJ1 PPFIBP2 ZBTB45 DGCR6L TMEM129 FOLR1 SCAMP3 GSTT2B RHBDD3 KLK11 TMEM150A METRNL CYB561D2 GAMT DMRTA1 LSR AGTRAP GRAMD4 GBGT1 GJA1
NANOS1 SFRP5 ZNF511-PRAP1 TMEM139 BTC COL9A3 LCN12 PEX11G CTNNAL1 LARGE2 TMEM143 SSH3 SEMA4A BCR CCDC106 CYB5R2 TMEM64 C17orf107 ADAM15 SLC9A1 PTH RPL37P15 GSTA1 HACD1 COMT
YIF1A TRIM47 MOCS1 AC007325.2 ATOX1 ADAMTSL4 IL17RE FADS2 RHOBTB2 INTS5 IL17RC GLIS2 TMEM125 STX8P1 MAGED1 PLK5 PCDHGB5 C14orf180 ZBED3 SERPINF1 DPP7 SLC16A8 NTN4 CBX3P7 ARAP1
